Organism: Homo sapiens
Source: miEAA, NPInter mature

microRNAs (58):
hsa-miR-23b-3p hsa-miR-374b-3p hsa-miR-30a-3p hsa-miR-374a-3p hsa-miR-3171 hsa-miR-181a-3p hsa-miR-3144-3p hsa-miR-369-3p hsa-miR-200a-3p hsa-miR-30d-3p hsa-miR-30c-1-3p hsa-miR-624-3p hsa-miR-593-3p hsa-miR-670-3p hsa-miR-32-3p hsa-miR-514b-3p hsa-miR-181d-5p hsa-miR-553 hsa-miR-141-3p hsa-miR-4254 hsa-miR-513c-5p hsa-miR-518c-3p hsa-miR-30b-3p hsa-miR-1271-5p hsa-miR-148b-3p
hsa-miR-223-3p hsa-miR-1323 hsa-miR-498-5p hsa-miR-556-3p hsa-miR-31-3p hsa-miR-561-3p hsa-miR-490-3p hsa-miR-4262 hsa-miR-3143 hsa-miR-23a-3p hsa-miR-129-1-3p hsa-miR-183-3p hsa-miR-96-3p hsa-miR-890 hsa-miR-640 hsa-miR-146a-3p hsa-miR-129-2-3p hsa-miR-187-3p hsa-miR-26a-1-3p hsa-miR-182-3p hsa-miR-130a-3p hsa-miR-500a-3p hsa-miR-577 hsa-miR-2054 hsa-miR-181c-3p
hsa-miR-23c hsa-miR-505-3p hsa-miR-148a-3p hsa-miR-655-3p hsa-miR-181b-5p hsa-miR-30e-3p hsa-miR-26a-2-3p hsa-miR-2114-3p

microRNA set: STXBP5
